microRNA set: Highly expressed in Breast epithelial cell
Species: Homo sapiens
Database: miEAA, Cellular miRNAome Highly expressed mature

microRNAs (13):
hsa-let-7b-5p hsa-miR-30a-5p hsa-miR-31-5p hsa-miR-222-3p hsa-miR-21-5p hsa-miR-92a-3p hsa-miR-100-5p hsa-miR-22-3p hsa-miR-27a-3p hsa-miR-205-5p hsa-miR-181a-5p hsa-let-7a-5p hsa-let-7f-5p
